# Schaaf-Yang syndrome

Organism: Homo sapiens
Source: Orphanet rare diseases and associated genes

A rare imprinting disorder characterized by muscular hypotonia, joint contractures/arthrogryposis, developmental delay, usually mild to moderate intellectual disability, short stature, hypogonadism, autism spectrum disorder and, less often, hyperphagia and seizures.

Associated genes (1):
- MAGEL2 (MAGE family member L2): disease-causing germline mutation(s) (loss of function), PMID:24076603

Identifier: ORPHA:398069
Parent terms: is a Prader-Willi-like syndrome; is a Imprinting disorders
